# malignant neoplasm of the central nervous system

Organism: Homo sapiens
Source: Harmonizome dataset HPO Gene-Disease Associations
Set type: phenotype
Association: gene-phenotype associations by mapping disease genes to disease phenotypes
Measurement: association by data aggregation

Genes (37):
KCNAB2 CDKN2A RAF1 PTCH2 GDNF GPC3 MSH6 CHEK2 PRDM16 GPC4 NF2 SUFU SKI DICER1 MLH1 APC BRAF MSH2 PMS2 NME1 TSC2 NF1 PALB2 SDHB GABRD
PTPN11 PTCH1 ASCL1 RET RUNX1 NBN PHOX2B BDNF ERBB2 TSC1 SMARCB1 EDN3

Link: http://compbio.charite.de/hpoweb/showterm?id=HP:0100836
